Organism: Mus musculus
Source: Gene Ontology annotations
Aspect: molecular function
Evidence codes: IEA electronic annotation; ISO sequence orthology; ISS sequence or structural similarity

Genes annotated directly (5):
- Ptprt: enables, IEA; ISO
- Ptprf: enables, ISO
- Ptpn6: enables, ISS; IEA; ISO
- Ptprm: enables, ISS; IEA; ISO
- Ptprc: enables, IEA; ISO

GO term: transmembrane receptor protein tyrosine phosphatase activity
Combining with a signal and transmitting the signal from one side of the membrane to the other to initiate a change in cell activity by catalysis of the reaction: protein tyrosine phosphate + H2O = protein tyrosine + phosphate.
Identifier: GO:0005001
Parent terms: is a protein tyrosine phosphatase activity; is a transmembrane receptor protein phosphatase activity
